Organism: Mus musculus
Source: MSigDB 2026.2.Mm, Mammalian Phenotype Ontology

Members (47):
- Mir92b (microRNA 92b)
- Lepr (leptin receptor)
- 2310065F04Rik (RIKEN cDNA 2310065F04 gene)
- Gars1 (glycyl-tRNA synthetase 1)
- Col6a3 (collagen, type VI, alpha 3)
- Stim1 (stromal interaction molecule 1)
- Ppargc1a (peroxisome proliferative activated receptor, gamma, coactivator 1 alpha)
- Bmal1 (basic helix-loop-helix ARNT like 1)
- Wfikkn1 (WAP, FS, Ig, KU, and NTR-containing protein 1)
- Nmnat2 (nicotinamide nucleotide adenylyltransferase 2)
- Dmd (dystrophin, muscular dystrophy)
- Inhbb (inhibin beta-B)
- Slc6a6 (solute carrier family 6 (neurotransmitter transporter, taurine), member 6)
- Inhba (inhibin beta-A)
- Pax7 (paired box 7)
- Hoxc10 (homeobox C10)
- Klhl31 (kelch-like 31)
- Nos1 (nitric oxide synthase 1, neuronal)
- Mtor (mechanistic target of rapamycin kinase)
- Plaat3 (phospholipase A and acyltransferase 3)
- Grb10 (growth factor receptor bound protein 10)
- Chrne (cholinergic receptor, nicotinic, epsilon polypeptide)
- Magel2 (MAGE family member L2)
- Mtm1 (X-linked myotubular myopathy gene 1)
- Col12a1 (collagen, type XII, alpha 1)
- Ighmbp2 (immunoglobulin mu DNA binding protein 2)
- Bckdk (branched chain ketoacid dehydrogenase kinase)
- Plaat1 (phospholipase A and acyltransferase 1)
- Barx2 (BarH-like homeobox 2)
- Trim32 (tripartite motif-containing 32)
- Acta1 (actin alpha 1, skeletal muscle)
- Fst (follistatin)
- Ryr1 (ryanodine receptor 1, skeletal muscle)
- R3hdml (R3H domain containing-like)
- Tmem182 (transmembrane protein 182)
- Col6a1 (collagen, type VI, alpha 1)
- Tll2 (tolloid-like 2)
- Efemp1 (epidermal growth factor-containing fibulin-like extracellular matrix protein 1)
- Tmem263 (transmembrane protein 263)
- Sgca (sarcoglycan, alpha (dystrophin-associated glycoprotein))
- Prmt7 (protein arginine N-methyltransferase 7)
- Ccl2 (C-C motif chemokine ligand 2)
- Rps6kb1 (ribosomal protein S6 kinase B1)
- Dnm2 (dynamin 2)
- Wfikkn2 (WAP, follistatin/kazal, immunoglobulin, kunitz and netrin domain containing 2)
- Mstn (myostatin)
- Myh3 (myosin, heavy polypeptide 3, skeletal muscle, embryonic)

Gene set: MP_ABNORMAL_MUSCLE_WEIGHT
any anomaly in the average muscle weight
Exact source: MP:0004233
